Set: intravascular
Species: Homo sapiens
Database: Harmonizome dataset GeneRIF Biological Term Annotations
Set type: biological term
Association: gene-biological term associations from literature-supported statements describing functions of genes
Measurement: association by literature curation

Genes (43):
ACE2 ADAMTS13 ANXA2 APOH CD163 CD46 CD55 CPB2 CRP CXADR CYBA EGFR ELANE ERBB2 F13A1 F3 F7 HIF1A HMGB1 HP IL17A LCN2 LIMK1 MMP10 MMP2
MMP9 MPO NPPB PLA2G7 PLAT PLG PROC PTX3 SELP SERPINE1 SERPINF2 SSH1 TFPI THBD TNF TNFSF10 VEGFA VWF
